hepatic angiomyolipoma
Homo sapiens, Rat Genome Database disease ontology annotations

Identifier: DOID:3317
Parent terms: is a angiomyolipoma; is a liver benign neoplasm
Evidence codes: IAGP association of genotype and phenotype

Genes annotated directly (1):
- TSC2 (TSC complex subunit 2): IAGP PMID:22251200; IAGP PMID:29512829
